Organism: Homo sapiens
Source: Rat Genome Database disease ontology annotations
Evidence codes: EXP inferred from experiment; IAGP association of genotype and phenotype; ISO sequence orthology

Genes annotated directly (19):
- CHRNA4 (cholinergic receptor nicotinic alpha 4 subunit): IAGP from ClinVar PMID:25741868
- DRD4 (dopamine receptor D4): IAGP PMID:14755455
- KCNH1 (potassium voltage-gated channel subfamily H member 1): IAGP from ClinVar PMID:25741868
- NEXMIF (neurite extension and migration factor): IAGP from ClinVar PMID:25741868
- NCAN (neurocan): IAGP from ClinVar PMID:28839234
- KCNB1 (potassium voltage-gated channel subfamily B member 1): IAGP from ClinVar PMID:25741868
- NR2F1 (nuclear receptor subfamily 2 group F member 1): IAGP from ClinVar PMID:28492532
- NSD1 (nuclear receptor binding SET domain protein 1): IAGP from ClinVar PMID:15452385
- FRMD5 (FERM domain containing 5): IAGP from ClinVar PMID:25741868
- FOXP2 (forkhead box P2): IAGP PMID:21897444
- TRMU (tRNA mitochondrial 2-thiouridylase): IAGP from ClinVar PMID:19732863
- DNAAF4 (dynein axonemal assembly factor 4): EXP from CTD | susceptibility, IAGP from OMIM
- KCNA1 (potassium voltage-gated channel subfamily A member 1): IAGP from ClinVar PMID:25741868
- DNAH11 (dynein axonemal heavy chain 11): IAGP from ClinVar PMID:25741868
- STX1B (syntaxin 1B): IAGP from ClinVar PMID:18691641
- PRICKLE2 (prickle planar cell polarity protein 2): IAGP from ClinVar PMID:25741868
- PCDH19 (protocadherin 19): IAGP from ClinVar PMID:25741868
- DCDC2 (doublecortin domain containing 2): ISO PMID:25130614 | susceptibility, IAGP PMID:19238550; IAGP PMID:20068590; IAGP PMID:22750057; 1 more
- SLC6A3 (solute carrier family 6 member 3): EXP from CTD PMID:35940320

Genes annotated directly: IAGP from ClinVar (5):
- ANKRD11 (ankyrin repeat domain 11)
- BRWD3 (bromodomain and WD repeat domain containing 3)
- DSCAM (DS cell adhesion molecule)
- PHIP (PHIP subunit of CUL4-Ring ligase complex)
- TRRAP (transformation/transcription domain associated protein)

Shown not to apply (1):
- FOXP2 : no association, IAGP PMID:21897444

Further genes annotated to more specific terms (2):
- STIM1 (stromal interaction molecule 1)
- ORAI1 (ORAI calcium release-activated calcium modulator 1)

Disease: dyslexia
A reading disorder resulting from a developmental reading disability involving the inability to process graphic symbols resulting in impairment of reading ability.
Identifier: DOID:4428
Synonyms: Developmental Dyslexia; developmental dyslexias; developmental reading disabilities; Developmental Reading Disability; Developmental Reading Disorder; developmental reading disorders
Parent terms: is a reading disorder; is a language disorder
Child terms with annotated genes: Stormorken syndrome (2); alexia (1)
